# 18410693-TableS12

Organism: Homo sapiens
Source: Harmonizome dataset GeneSigDB Published Gene Signatures
Set type: PubMedID
Association: gene-PubMedID associations by PubMedID of publication reporting gene signature
Measurement: association by data aggregation

Genes (62):
ABHD4, AK2, ATP2B4, BABAM2, C11orf24, CCNA1, CD72, CDKN1B, CHPT1, CORO1C, CPEB2, EMB, FAIM, FEZ2, GPM6B, IGF2BP2, IGF2BP3, JADE2, KLRK1, LAMP5, LCN8, LGALS1, LILRA1, LY75, MAP3K5,
MATR3, MBNL1, MEIS1, MPZL1, MTF2, MTMR10, MTMR12, NUDT7, OXA1L, PABPC4, PAN3, PCDHGC5, PIGF, PIK3AP1, PLXNC1, PRKCH, PRXL2C, PTPRC, PWWP2B, RAP2A, RHOBTB3, RNASE6, SAMHD1, SCPEP1, SH3YL1,
SIDT2, SMAD1, SMARCA2, SYNE2, TARS3, TCF4, TIGAR, TPP2, TUBB6, VAT1L, WDSUB1, ZCCHC7

Study: PMID:18410693
Link: http://genesigdb.org/genesigdb/signaturedetail.jsp?signatureId=18410693-TableS12
